# MHC CLASS II DEFICIENCY 2

Organism: Homo sapiens
Source: Rat Genome Database disease ontology annotations
Evidence codes: IAGP association of genotype and phenotype

This disease is an immunodeficiency characterized by the onset of recurrent infections (bacterial, viral, fungal, parasitic) in early infancy. Features include failure to thrive, chronic diarrhea, and pulmonary infections. Laboratory studies show decreased numbers of CD4+ T cells with increased CD8+ T cells, impaired T-cell responses, hypogammaglobulinemia, inverted CD4:CD8 ratio, and decreased or absent expression of type II MHC antigens (e.g., HLA-DR, -DQ, and -DP) on the cell surface.

Genes annotated directly (1):
- RFXANK (regulatory factor X associated ankyrin containing protein): IAGP from ClinVar; IAGP from OMIM; IAGP from ClinVar PMID:10803838; 3 more

Identifier: DOID:9008745
Synonyms: BARE LYMPHOCYTE SYNDROME, TYPE II, COMPLEMENTATION GROUP B; MHC2D2; RFXANK-RELATED CONDITION
Parent terms: is a MHC class II deficiency
